# Hypertonic dehydration

Organism: Homo sapiens
Source: Human Phenotype Ontology gene annotations

Genes with this phenotype in their diseases (3):
- SLC5A1 (solute carrier family 5 member 1): glucose-galactose malabsorption (OMIM:606824, 2/2)
- AVPR2 (arginine vasopressin receptor 2): diabetes insipidus, nephrogenic, X-linked (OMIM:304800)
- AQP2 (aquaporin 2): diabetes insipidus, nephrogenic, autosomal (OMIM:125800)

Further genes annotated to more specific terms (3):
SPINK5 CA12 KRT10

Identifier: HP:0001986
Synonyms: Hyperosmolar dehydration
Parent terms: is a Dehydration
Child terms with annotated genes: Hypernatremic dehydration (5)
